Therapeutic Target Database, clinical trial target

Drugs by highest clinical status
Phase 1: RG6007

Function: Antigen-presenting major histocompatibility complex class I (MHCI) molecule. In complex with B2M/beta 2 microglobulin displays primarily viral and tumor-derived peptides on antigen-presenting cells for recognition by alpha-beta T cell receptor (TCR) on HLA-A-restricted CD8-positive T cells, guiding antigen-specific T cell immune response to eliminate infected or transformed cells (PubMed:2456340, PubMed:2784196, PubMed:1402688, PubMed:7504010, PubMed:9862734, PubMed:10449296, PubMed:12138174, PubMed:12393434, PubMed:15893615, PubMed:17189421, PubMed:19543285, PubMed:21498667, PubMed:24192765, PubMed:7694806, PubMed:24395804, PubMed:28250417). May also present self-peptides derived from the signal sequence of secreted or membrane proteins, although T cells specific for these peptides are usually inactivated to prevent autoreactivity (PubMed:25880248, PubMed:7506728, PubMed:7679507). Both the peptide and the MHC molecule are recognized by TCR, the peptide is responsible for the fine specificity of antigen recognition and MHC residues account for the MHC restriction of T cells (PubMed:12796775, PubMed:18275829, PubMed:19542454, PubMed:28250417). Typically presents intracellular peptide antigens of 8 to 13 amino acids that arise from cytosolic proteolysis via IFNG-induced immunoproteasome or via endopeptidase IDE/insulin-degrading enzyme (PubMed:17189421, PubMed:20364150, PubMed:17079320, PubMed:26929325, PubMed:27049119). Can bind different peptides containing allele-specific binding motifs, which are mainly defined by anchor residues at position 2 and 9 (PubMed:7504010, PubMed:9862734). {ECO:0000269|PubMed:10449296, ECO:0000269|PubMed:12138174, ECO:0000269|PubMed:12393434, ECO:0000269|PubMed:12796775, ECO:0000269|PubMed:1402688, ECO:0000269|PubMed:15893615, ECO:0000269|PubMed:17079320, ECO:0000269|PubMed:17189421, ECO:0000269|PubMed:18275829, ECO:0000269|PubMed:19542454, ECO:0000269|PubMed:19543285, ECO:0000269|PubMed:20364150, ECO:0000269|PubMed:21498667, ECO:0000269|PubMed:24192765, ECO:0000269|PubMed:24395804, ECO:0000269|PubMed:2456340, ECO:0000269|PubMed:25880248, ECO:0000269|PubMed:26929325, ECO:0000269|PubMed:27049119, ECO:0000269|PubMed:2784196, ECO:0000269|PubMed:28250417, ECO:0000269|PubMed:7504010, ECO:0000269|PubMed:7506728, ECO:0000269|PubMed:7679507, ECO:0000269|PubMed:7694806, ECO:0000269|PubMed:9862734}.; Allele A*01:01: Presents a restricted peptide repertoire including viral epitopes derived from IAV NP/nucleoprotein (CTELKLSDY), IAV PB1/polymerase basic protein 1 (VSDGGPNLY), HAdV-11 capsid L3/hexon protein (LTDLGQNLLY), SARS-CoV-2 3a/ORF3a (FTSDYYQLY) as well as tumor peptide antigens including MAGE1 (EADPTGHSY), MAGEA3 (EVDPIGHLY) and WT1 (TSEKRPFMCAY), all having in common a canonical motif with a negatively charged Asp or Glu residue at position 3 and a Tyr anchor residue at the C-terminus (PubMed:1402688, PubMed:7504010, PubMed:17189421, PubMed:20364150, PubMed:25880248, PubMed:30530481, PubMed:19177349, PubMed:24395804, PubMed:26758806, PubMed:32887977). A number of HLA-A*01:01-restricted peptides carry a post-translational modification with oxidation and N-terminal acetylation being the most frequent (PubMed:25880248). Fails to present highly immunogenic peptides from the EBV latent antigens (PubMed:18779413). {ECO:0000269|PubMed:1402688, ECO:0000269|PubMed:17189421, ECO:0000269|PubMed:18779413, ECO:0000269|PubMed:19177349, ECO:0000269|PubMed:20364150, ECO:0000269|PubMed:24395804, ECO:0000269|PubMed:25880248, ECO:0000269|PubMed:26758806, ECO:0000269|PubMed:30530481, ECO:0000269|PubMed:7504010}.; Allele A*02:01: A major allele in human populations, presents immunodominant viral epitopes derived from IAV M/matrix protein 1 (GILGFVFTL), HIV-1 env (TLTSCNTSV), HIV-1 gag-pol (ILKEPVHGV), HTLV-1 Tax (LLFGYPVYV), HBV C/core antigen (FLPSDFFPS), HCMV UL83/pp65 (NLVPMVATV) as well as tumor peptide antigens including MAGEA4 (GVYDGREHTV), WT1 (RMFPNAPYL) and CTAG1A/NY-ESO-1 (SLLMWITQC), all having in common hydrophobic amino acids at position 2 and at the C-terminal anchors. {ECO:0000269|PubMed:11502003, ECO:0000269|PubMed:12138174, ECO:0000269|PubMed:12796775, ECO:0000269|PubMed:17079320, ECO:0000269|PubMed:18275829, ECO:0000269|PubMed:19542454, ECO:0000269|PubMed:20619457, ECO:0000269|PubMed:22245737, ECO:0000269|PubMed:26929325, ECO:0000269|PubMed:2784196, ECO:0000269|PubMed:28250417, ECO:0000269|PubMed:7694806, ECO:0000269|PubMed:7935798, ECO:0000269|PubMed:8630735, ECO:0000269|PubMed:8805302, ECO:0000269|PubMed:8906788, ECO:0000269|PubMed:9177355}.; Allele A*03:01: Presents viral epitopes derived from IAV NP (ILRGSVAHK), HIV-1 nef (QVPLRPMTYK), HIV-1 gag-pol (AIFQSSMTK), SARS-CoV-2 N/nucleoprotein (KTFPPTEPK) as well as tumor peptide antigens including PMEL (LIYRRRLMK), NODAL (HAYIQSLLK), TRP-2 (RMYNMVPFF), all having in common hydrophobic amino acids at position 2 and Lys or Arg anchor residues at the C-terminus (PubMed:7504010, PubMed:7679507, PubMed:9862734, PubMed:19543285, PubMed:21943705, PubMed:2456340, PubMed:32887977). May also display spliced peptides resulting from the ligation of two separate proteasomal cleavage products that are not contiguous in the parental protein (PubMed:27049119). {ECO:0000269|PubMed:19543285, ECO:0000269|PubMed:21943705, ECO:0000269|PubMed:2456340, ECO:0000269|PubMed:27049119, ECO:0000269|PubMed:7504010, ECO:0000269|PubMed:7679507, ECO:0000269|PubMed:9862734}.; Allele A*11:01: Presents several immunodominant epitopes derived from HIV-1 gag-pol and HHV-4 EBNA4, containing the peptide motif with Val, Ile, Thr, Leu, Tyr or Phe at position 2 and Lys anchor residue at the C-terminus. Important in the control of HIV-1, EBV and HBV infections (PubMed:10449296). Presents an immunodominant epitope derived from SARS-CoV-2 N/nucleoprotein (KTFPPTEPK) (PubMed:32887977). {ECO:0000269|PubMed:10449296, ECO:0000269|PubMed:32887977}.; Allele A*23:01: Interacts with natural killer (NK) cell receptor KIR3DL1 and may contribute to functional maturation of NK cells and self-nonself discrimination during innate immune response. {ECO:0000269|PubMed:17182537}.; Allele A*24:02: Presents viral epitopes derived from HIV-1 nef (RYPLTFGWCF), EBV lytic- and latent-cycle antigens BRLF1 (TYPVLEEMF), BMLF1 (DYNFVKQLF) and LMP2 (IYVLVMLVL), SARS-CoV nucleocapsid/N (QFKDNVILL), as well as tumor peptide antigens including PRAME (LYVDSLFFL), all sharing a common signature motif, namely an aromatic residue Tyr or Phe at position 2 and a nonhydrophobic anchor residue Phe, Leu or Iso at the C-terminus (PubMed:9047241, PubMed:12393434, PubMed:24192765, PubMed:20844028). Interacts with natural killer (NK) cell receptor KIR3DL1 and may contribute to functional maturation of NK cells and self-nonself discrimination during innate immune response (PubMed:17182537, PubMed:18502829). {ECO:0000269|PubMed:12393434, ECO:0000269|PubMed:17182537, ECO:0000269|PubMed:18502829, ECO:0000269|PubMed:20844028, ECO:0000269|PubMed:24192765, ECO:0000269|PubMed:9047241}.; Allele A*26:01: Presents several epitopes derived from HIV-1 gag-pol (EVIPMFSAL, ETKLGKAGY) and env (LVSDGGPNLY), carrying as anchor residues preferentially Glu at position 1, Val or Thr at position 2 and Tyr at the C-terminus. {ECO:0000269|PubMed:15893615}.; Allele A*29:02: Presents peptides having a common motif, namely a Glu residue at position 2 and Tyr or Leu anchor residues at the C-terminus. {ECO:0000269|PubMed:8622959}.; Allele A*32:01: Interacts with natural killer (NK) cell receptor KIR3DL1 and may contribute to functional maturation of NK cells and self-nonself discrimination during innate immune response. {ECO:0000269|PubMed:17182537}.; Allele A*68:01: Presents viral epitopes derived from IAV NP (KTGGPIYKR) and HIV-1 tat (ITKGLGISYGR), having a common signature motif namely, Val or Thr at position 2 and positively charged residues Arg or Lys at the C-terminal anchor. {ECO:0000269|PubMed:1448153, ECO:0000269|PubMed:1448154, ECO:0000269|PubMed:2784196}.; Allele A*74:01: Presents immunodominant HIV-1 epitopes derived from gag-pol (GQMVHQAISPR, QIYPGIKVR) and rev (RQIHSISER), carrying an aliphatic residue at position 2 and Arg anchor residue at the C-terminus. May contribute to viral load control in chronic HIV-1 infection. {ECO:0000269|PubMed:21498667}.
Class: MHC class I
Synonyms: Human leukocyte antigen A; HLA-A
Gene: HLA-A
Target: HLA class I histocompatibility antigen, A alpha chain (HLA-A)
